# cholesterol 7-desaturase [NAD(P)H] activity

Organism: Xenopus tropicalis
Source: Gene Ontology annotations
Aspect: molecular function
Evidence codes: IEA electronic annotation

Catalysis of the reaction: cholesterol + H+ + NAD(P)H + O2 = 7-dehydrocholesterol + 2 H2O + NAD(P)+.

Genes annotated directly (1):
- XB5992703 (uncharacterized XB5992703): enables, IEA

Identifier: GO:0170056
Synonyms: C-7 cholesterol dehydrogenase; cholesterol 7,8-dehydrogenase
Parent terms: is a sterol desaturase activity
